# Regulation of TP53 Activity through Phosphorylation

Organism: Homo sapiens
Source: miEAA, miRPathDB Reactome mature

microRNAs (24):
- hsa-miR-182-5p
- hsa-miR-26a-5p
- hsa-miR-19b-3p
- hsa-miR-615-3p
- hsa-miR-125b-5p
- hsa-miR-376c-3p
- hsa-miR-200a-3p
- hsa-miR-19a-3p
- hsa-miR-3666
- hsa-miR-130b-3p
- hsa-miR-3127-5p
- hsa-miR-4295
- hsa-miR-3118
- hsa-miR-301a-3p
- hsa-miR-494-3p
- hsa-miR-6853-3p
- hsa-miR-223-3p
- hsa-miR-24-3p
- hsa-miR-301b-3p
- hsa-miR-454-3p
- hsa-miR-193b-3p
- hsa-miR-647
- hsa-miR-130a-3p
- hsa-miR-653-5p
